KHM-1B
Homo sapiens, Harmonizome dataset Klijn et al., Nat. Biotechnol., 2015 Cell Line Gene Expression Profiles

cell line derived from haematopoietic_and_lymphoid_tissue (Cancer Cell Line Encyclopedia)

Set type: cell line
Association: gene-cell line associations by differential expression of gene across cell lines
Measurement: gene expression by RNA-seq

High expression (1638):
CHST12 MSTO1 ZNF205-AS1 RPUSD2 SLC25A42 ISG20L2 MSTO2P PPOX SPDYE1 GPATCH4 FLAD1 RASA4CP ZNF595 PIGM IL6R LINC00957 FOXRED1 STT3A MIR3934 UFC1 C1orf226 SNORD6 PRCC NCAPD3 SCAMP3
ELL DDN UHMK1 NUF2 UBQLN4 ZNF770 NOS1AP SSR2 SNORD37 FKBP11 PSPN ATP8B2 SNORA50C SRPRA ABHD14A SNORD36A SNORA21 MRM1 BTN2A3P SNORD60 STX17-AS1 HIGD1B MALINC1 B4GALT3 USP21
MIR4258 BTN3A2 TMEM161A ASIC3 AMIGO3 SRRM2-AS1 SNORD74 LTK MIR25 TYW1B MIR877 RPSA2 ASH1L-AS1 TIRAP SNORD110 FBXL22 MYDGF UBAP2L SNORA5C NCLN LOC100130856 MIR1304 LOC642441 SF3B2 DAP3
TMOD4 FAN1 USF1 STKLD1 MIR4746 SNORA57 MAP2K7 METTL25B LOC100288069 CCDC32 PIPSL POLR2J4 ZNF791 MIR3658 RPS17 SLC19A1 DCAF4L1 UCK2 TSACC PSMD4 ARHGEF2 DPAGT1 SNORA17B HAX1 CCDC78
HMGN4 LOC100128361 SNORD78 RAB36 SNORD95 LOC100507670 KRTCAP2 CD320 SNORD4B MAU2 KLF2 LINC00235 SNORD57 PYGO2 EML2-AS1 FAM174C SNORA10 KNL1 ZNF833P SNORD30 UAP1 PFDN2 MICOS13 SNORD99 GNG13
BTN3A3 PMVK HYPK SLC7A5P1 SNORA51 FNDC8 NDUFS2 ALG3 DERL3 ZNG1B NPIPB11 KAT2A PRR5 HSD17B8 HYLS1 C11orf71 SNORA17A LOC729737 SNORD77 LINC01128 CIRBP-AS1 PIN4P1 RPUSD4 ARL17A COPE
LOC100294341 SNORA5A SNORD75 SNORD44 BAK1 SETX HDDC3 GUSB NDUFAF1 LOC344967 RAD51D SNORD5 WASH3P TUBGCP5 SLC30A5 ALG9 DCPS SNORD20 LOC100287049 STAG3L3 SNORA44 REX1BD LIME1 BMS1P20 HSD17B7
GLCCI1 GTPBP3 SNORA1 SSR1 LDLRAP1 SNORD104 MTMR10 MIR1909 UBE2Q1 HYOU1 ZNF490 USE1 GPHRA REXO1 MIR4690 SNORD18B POM121 MRPL42P5 MRPL9 GABPB2 GPANK1 FDXACB1 SNORD36B QTRT1 SNORD24
MIR497HG LINC01134 PMF1 POLR3C ALG2 PIAS4 NUP42 MIR3176 SLC37A4 SLC7A5P2 ZNRF2P1 MPV17L2 FICD SNORA32 MIR4453 BACC1 ZNF205 TUT1 POLR1HASP SNORD42A MYBPC2 HSP90B3P ZNHIT2 NOL8 RPAP1
PRMT2IP ACTL10 SNORA16A MIR555 SNORD62B LINC00115 PKMYT1 SNORA25 ABT1 MIR4469 CRSP8P ANKLE1 ATP8B5P ZBTB3 SNORD26 ATF6 SNORD50A LOC730183 SNORA8 PMF1-BGLAP CLK2 MRGBP ZNF675 LOC100288123 C20orf144
ACSBG2 OGFRP1 IGFALS RIOX2 DUSP12 POLRMT ARMC6 SNORD51 SNORD88C VPS72 CACTIN-AS1 TNFRSF18 DCAF8 ARNT DOT1L LOC646214 RNF126 UFSP1 FBXW4P1 PPIB PRPF3 LOC100272217 AANAT TOMM40L CALR
GATAD2B CWF19L2 ABHD17A TRMT1 PEX12 SMG1P5 MIR106B DEDD SNORD31 LOC100147773 GTSE1-DT ZNF557 NPRL2 PRR22 SURF6 SNORA63 MRPL24 C3orf49 WNT10B SNORA9 SNORD36C BTN2A2 DNASE1L2 SNX22 POLR3E
CHEK1 GON4L CACTIN LOC100510710 IL32 SNORA65 LOC100288162 ARHGAP45 RFX5 NOTCH2NLA SNORD28 C19orf73 PSMB4 GCNT7 DAZAP1 MAFG-AS1 BGLAP DENND4B AKAP8 SNORD52 ZBTB45 RPRD2 TAP2 OAZ3 PRDM10-DT
SNORD17 TMCO1 ARRDC1-AS1 LHB NUDT3 FMNL1 HPDL SNORD27 SNORD29 HERC2P9 DNAJB11 TGFBR3L WDR24 YY1AP1 TIMM44 TUBG2 FAM87B NBPF11 ACAT1 PYCR1 P2RY11 PDE4A LRRC37A2 ERCC4 SNORD76
PET100 CRTC2 ANP32A-IT1 FLT3LG NR1I3 ZXDA TMPRSS9 SEMA4A SLC27A5 C2CD2L SNORD79 MTMR11 TBX6 RUSC1-AS1 SNORD19 DEF6 CACNB1 CHAF1A SETDB1 LOC100287329 FKBP2 ZNRD2-DT ZNG1A MEF2D KCNK7
ENTR1 ABCA7 ZBTB11-AS1 SHBG MRE11 CARNMT1 HCG18 SNORD2 KBTBD3 UBE2Q2 ETV3L OIP5 HINFP AVEN E4F1 RPL12 BCAN SNORA5B FDPS SNORD48 TOLLIP-DT FCHO1 UBE2D4 SMG1P2 TARS2
MIR3656 SNORD84 SNORA64 RNF115 TCF3 SCNM1 MIR4722 TRIM65 KCNN3 ILF3-DT ZSWIM6 ZNF681 SMG1P1 ZNF202 JTB INTS5 HAGHL SNORA60 TRIM27 DNAJB9 COPA GBA1LP SNORD56 INO80 MAN1B1-DT
LOC100507419 KEAP1 SNORD14E INTS3 PUS3 DYNLT2 CCDC183-AS1 SNORD22 SNORD14C LAMA2 HERC2 LOC284009 PPCDC ARHGAP30 KCNJ14 CCT3 ZNF121 RPS28 SF3B4 TRAPPC4 SNRPA1 DNAAF1 PGGHG ADAR ZDHHC14
RPL23AP64 ALDH9A1 C19orf44 LOC391322 PRO0611 CFAP410 DDX31 PEX19 OVOL3 SNORA6 OGFR PPP1R10 TMEM218 C9orf40 ZNF598 HOMER3 CUL9 CHAC2 SNORD14D ACRV1 TIMM8B TSSK6 SMG1P3 VPS9D1-AS1 SLC33A1
MON1A PPAN-P2RY11 TMEM143 SNORD15B SNORA40 PMS2P5 PLEKHH3 RPS18 SPATA25 SNORD1A SNORA84 PABIR1 CCDC163 LINC00997 TP53I13 SNORD81 SEC61B CD160 C21orf91-OT1 SNORA75 MIR3651 GAL3ST3 SDF2L1 PI4KB PRKAR1B
TNFAIP8L2-SCNM1 ZNF335 SPCS2P4 BTN3A1 EEF1G MIR4292 LRWD1 SNAI3-AS1 SNORD42B MAP3K1 GANC FCHSD2 LOC441242 NPIPB5 BUD13 CSKMT RUMY4 QSOX2 FARSA SNORA71B CLPP MRPL34 NSUN5P1 TYW1 ANAPC2
TNPO2 LZTFL1 YIF1A CCNT1 TMC8 SLC38A10 LOC100132287 ZNF324B ALG1 PUS7L MIR93 CHST15 LIX1L SNORA71A RPL18A NKAPD1 TBL2 HARBI1 NPIPA1 DHRS4L2 SNORD47 ETV2 MCOLN1 NBPF12 MIR611
PGAM2 UBTF SSR4P1 ANP32E P4HB MROH8 FREY1 HERPUD1 ZNF687 PPAN MIR1227 EME2 LOC652276 LONRF3 CENPP POTEF ZNF69 GCDH AGAP5 MIR4517 SCARNA16 PHKG1 PEX11B LOC100288778 HSPA5
RAD51 DLAT ZNRD2 GLDC SNORD50B MIR4691 ZDHHC11 SNORA55 TRIM72 REXO4 MIR639 SNAPIN ASB16 LOC100335030 PSMG4 NELFE PAQR6 MED26 SNORA4 KRI1 CERS2 FTH1P3 ARHGAP11B VPS13A-AS1 MSANTD4
POLR1F DNASE1 NDUFV2 GABPA TUBG1 SLX4 SNAI3 PHF7 ZBTB9 MIR1248 ECE2 CBX3P2 FOXK1 LOC100506459 SLC38A5 SCARNA13 ZNF764 POTEKP NUP214 PEX16 SNORA68 ZNRF2P2 CYBC1 KHDC4 SNORD83B
NPIPB3 SNORD83A THOP1 CEP57 VARS1 HSPA13 DPY19L2P3 POM121C KXD1 STPG3 MED22 SNX19 FAM76B SF3A2 NDUFS7 FXN RAVER1 KLHL11 HVCN1 RPS10-NUDT3 IVD SAP30 MTX1 C6orf136 APBA3
NAGPA-AS1 SNORA27 TMEM258 FEM1A POMK PTPRG YJU2B BORCS6 VMAC LINC01144 GPT NDOR1 SNHG9 SLC35B1 CCR10 PRKRIP1 SNORA41 NR2C2AP TTLL13 ATP13A1 LAMTOR2 PLEKHG4B OIP5-AS1 AGK NBPF8
SNORD18A ARID3A SNORA81 MYC POLR3GL TEX22 ZNF213 FKBPL MRPL54 SNORD38B SLC25A45 NIT1 GBA1 ERVK13-1 CATSPER2 HOOK3 THEM4 ZNF726 CEP83-DT IL12RB2 SNORD18C RXRB SNORA71C GOLPH3L SCARNA27
SNORD45C SNORD101 SEMA3G MLST8 AASDHPPT LOC642846 LOC100129924 TMEM259 RPS6KL1 TMC2 ACP4 DRC2 SURF2 DDX39A DPH7 CCDC183 SNORD58A STX18-AS1 SMCO4 SLC25A4 LOC100134368 DXO DDIAS ZMYND19 H2BC20P
TERT LOC171391 SGF29 SNORD88B YIPF2 KMT2E-AS1 CSNK1G2 CFAP97 ACAD8 INE1 NEU3 UBE4A PRDM12 TMEM109 SNORD1C FBXW9 MDC1 LSM7 SNORA13 RPS25 GNB3 SDCBP2-AS1 RNMT MRPS21 LOC100129917
SLC38A9 LINC01560 ARSG DOHH PFDN6 TYK2 SIRAL1 TTC17 RAMAC SNORA18 LDLRAD4 WDR90 SIL1 HSP90B1 SNORA24 TJAP1 LOC100130428 ZNF812P RPL36 CAPN15 CNBD2 LINC01176 TIMM13 CHERP FAM86HP
NOMO2 LOC390937 MIR7-1 ANKRD24 ERP44 MRPL2 ZNF460 SH3RF1 LOC100134822 LOC100630923 SNORD35B SNORD34 PM20D2 CXXC1 DPH6 CHTF18 SNORA71E MIR4658 ADCY10P1 UBE2G1 TXNDC5 DHRS4L1 ZSCAN22 FIGNL1 TENT5C
RASA4 RPS27 MIR3653 MIR1914 NARF-IT1 CYBA SNORD125 IL10RB-DT TICAM1 C9orf163 CKS1B GTF2IRD2P1 MGC16142 SNORA72 LOC100505620 NUCB2 GP1BA SMCHD1 BOLA1 MIR570 LOC100288637 LOC100506282 GFOD1 STPG3-AS1 CYP27B1
SH2B2 FUT8-AS1 EXOSC2 SNORD58C CRAMP1 DRD4 SNORD4A LCMT2 RNASEH2C TMC3 BOLA2B LINC01023 CDR2 LOC644656 LOC155060 USP42 SNORD38A MTDH MIR4453HG LRP5L CYCS TMEM186 RAD51-AS1 GMPPB TRIM26
ASF1B EEF2KMT TNK2-AS1 LOC100288846 RPL27 MIR3652 TEX19 ZNF696 TMED4 TFAP4 ADPGK-AS1 SNORD32A CATSPERD CLN3 SNORD119 SNORD10 SFXN4 ORAI2 CBX4 NCR3LG1 BLOC1S5-TXNDC5 C1QTNF12 RPP21 CCT6A2P MSH5
SYVN1 ALKBH8 UPF1 SNORD25 SSNA1 SNX18 GUSBP2 BRCA1 LYRM4 TRIM39-RPP21 SLC12A6 SLC16A14 RBAK-RBAKDN LOC100133315 LOC100130548 DUS3L CDCA7L TM2D3 NDUFAF3 HERC2P2 TMEM101 BANF1 SPCS2 ZNF747 SNORD103A
SNORA52 SKIC2 RETREG3 GMPPA SELPLG LOC100506379 SNORA62 EIF1AD NSUN5P2 SNORD33 DUSP5 PIGW LOC100270804 CFAP126 SECISBP2 EEF1B2 RASA4B EMC7 POLD2 DUS1L NPIPA3 GHDC AKAP1 MIR9-3HG DDX49
DENND2C ALKBH7 ANKRD12 DDX10 RBM8A BRICD5 DET1 LOC283693 ZBTB37 ENSA MOGS PNLDC1 SCPEP1 VKORC1L1 SNORD35A SPCS3 ATP11B BKGD MVB12A IFNAR2 RING1 CEP97 ILF2 ATP5MG SWSAP1
MIR4793 IMP3 MIR4687 ANKRD49 SERPINE3 PATL2 SNORA61 PMS2P3 CTBP1-DT MIR423 DNPH1 LYSMD1 NPIPB4 ANO8 LOC100506325 GLI4 CELF6 MBLAC1 PCF11 NSUN5 ABCC10 NUDT8 SMG5 SNHG15 PRORSD1P
NAXE AFMID GRIN3B GDPGP1 E2F2 MIR1226 LOC100506562 INSR LOC100129104 ZNF367 MSH5-SAPCD1 UBE3A ASB16-AS1 LRRK1 DENND3 MIR4657 SLC27A3 ZNF76 SAPCD1 DNAJA3 SERHL2 DNAAF5 EMC4 PLA2G4B PRUNE1
SNORD103B SRSF8 NPAT ETV3 TECR WFIKKN1 FAM186B ZKSCAN4 LOC100506127 THOC6 ICAM3 SNORA3B MMP25 PYGM FANCE PDE7A HAUS8 NOP14 MIR3940 C16orf86 LOC646762 BTBD18 MTCL1 APH1A MACROD2
FCGBP RRAGD SPAG4 PTPRG-AS1 ABCF1 STK11 LOC145783 PPP3CC MRPL32 SNORD19B USP49 SLC52A2 CLN6 BCL2L11 GPR160 IL27RA ECSIT LOC728743 METTL4 SLC50A1 TMEM203 DDX12P VPS11 CDYL SNORD46
BMP6 UNC13B GUSBP4 LOC401010 TAS1R3 SNORA48 VPS9D1 RPL23A RMDN3 SNORD55 TMEM106A MRPL4 CEP76 LRP2BP SRPRB KTN1-AS1 FEN1 SNORA66 UBA52 BCL6B LSM4 SNORD73A GSPT1 CYB5R5 RRBP1
MIR3153 SEH1L TRABD SPDYE3 TBX10 ABHD15 GMDS-DT PALB2 NUDT17 MIR600HG XAB2 LPCAT4 CORO7-PAM16 RPS10P7 TMEM175 TRIR OPLAH LRRC37A4P CDAN1 LOC100289561 LOC100129216 TECPR1 LINC01126 KLHL26 ALG1L2
ANKRD36B EIF3B NFATC2IP RYR3 ESAM CUTALP SLC4A1 HAGH BCS1L PROSER2-AS1 SPHK2 NCDN TRAF2 ZNF84 SNORA7A POGZ C17orf58 PPP1R27 ZNF587B AMPD1 APOBEC2 TXNDC11 MIR2110 SLC39A3 ZNF213-AS1
VOPP1 SIRT6 VPS26B MAST3 MANF MINDY1 HLA-J C21orf91 SIGMAR1 KLHL20 LOC90834 TAP1 INTS15 LRRC46 XPO5 MIRLET7D MMACHC NIPA2 TAF6L MBD3 LOC401068 UTP3 SYCE2 CNNM3-DT PPWD1
CD58 ANKDD1A LINC00938 PLD6 TDRKH ZNF142 PAK1IP1 ZSCAN29 PLCD4 JMJD7-PLA2G4B THAP1 LOC390806 RPS10 PRDM1 GP6 ASH1L WDR76 RNASEK-C17orf49 AARSD1 RNASEH2A BNIPL ENTREP3 SNORD43 SPCS1 SNORA73A
SUMF2 MIR621 ZC3H10 MYADML2 SNORD15A NBEA UBE2O RAG1 CYB561D2 PPARGC1B KDELR1 FAHD2CP RRN3P3 MST1P2 C8G LOC401127 EEF2 AIMP2 TPTE2P5 ZNF233 RPL7A KLHL10 LOC100506634 LTAP1 ACSS1
VESTAR PDPK1 SURF4 CARNS1 MANEA LOC100291105 DCAF15 HROB LOC100508782 CTC1 DPM3 ATP5F1D BLMH PDIA5 MICB BAHD1 EIF2AK3 DCST1 RNF166 NOMO3 REL CASP3 ARCN1 DNHD1 ARAP1-AS2
C1orf54 MGAT2 ZNF333 SLC25A44 ZPR1 LINC01347 DUSP22 RPL23P8 MAN2A2 GRWD1 UNKL PROB1 TEKT4P2 WHAMM FLJ38717 NRIP2 SNAPC4 SPSB3 LOC284837 CIAO3 CCDC39 DHX16 DESI1 TEDC2 MIR590
GPATCH11 RPN2 SNORD80 WDR4 SNORA26 B3GAT3 LARP1B TAS2R5 PALS2 INPP4A RSKR ANP32CP AOC2 BACH2 CLDN20 KAT5 HIRIP3 REM2 UQCRHL ADPGK LOC100653247 GTF2H2C CORO7 BSX C19orf25
BRAT1 H2AX LOC100289230 LINC00652 TNRC6A SCNN1D CDC6 MIR600 GADD45B LOC407835 RNF214 LOC100505951 GPAT2 C15orf62 PPP1R11 KLF13 IFRD2 LOC100132272 SEPTIN7P2 TTC41P KLHL13 PREB TRAM1 CTU1 NUDT22
DNAJC30 RNF5 DGKE NDUFA7 KCTD20 FLJ45513 MIA3 FAHD2A SUGP1 PPP1R2B SUB1 GOLGA8B LEKR1 H2AC17 SNORD96A TMEM126A BMS1P4 ZNF317 SAFB SNORD87 LCT ATAD5 CCDC159 SPATA24 AGO1
SDHC ZNF266 SNORA29 TOMM70 NUDT1 HMGA1P4 NXT2 TMEM79 ALG5 LOC100507071 ATP5MC1 ARID5A PSMB8-AS1 LOC100128077 SERF2-C15ORF63 WDR83 C2orf92 NPIPA2 HM13 PSMG3 TKFC ALOX12 DNAJC1 RSBN1L FSCN2
CLDN15 LNP1 CDC25A PET117 IFI27L1 TMX4 RHEBL1 ZNF485 ZW10 HNRNPA3P1 ZNF253 TBC1D10B SEC23B EZH1 FNDC3A RFXANK DNAJC3-DT ZSCAN16-AS1 LMAN2 AGO2 RWDD4 POLG2 RFLNB RRS1 VARS2
C9orf43 FBXL6 NEK1 SLC25A19 CSK NCSTN NFKBIL1 SURF1 ZNF782 BRD2 SNHG21 NELFB BORCS8 CCT6B SNORD69 CDC42SE1 RAB30 ZNF426 LINC00324 GOLGA8A ACP6 GPR108 POLR1C METAP1D CCT6A3P
THYN1 WDR74 DHPS NOMO1 SNORD102 G6PC3 TOMM7 H2BC7 LOC100507250 HMBS ANKRD23 CDKAL1 CUTA NUP210L RNF26 GADD45GIP1 PTK2B SNX25 CCER2 NLRP1 ZNF275 GPR179 TEC FARS2 CDNF
TRPV1 UQCR11 SLC16A8 MIR4442 RPL19P12 NCOA5 NOS3 ERP29 USP30-AS1 TRDMT1 NOL7 TIMM29 ZNF700 GNG3 CFAP53 SERP1 MIR647 ZNF44 RUNX2 PDIA4 PMS2P4 SRPK3 CTDP1 SLC10A7 CWC15
BYSL NBPF10 LRRC70 MIR1291 LRRC24 LRRC69 LIG3 HCG27 LOC554206 SNORD16 ZNF841 TAF1D ERN1 CTAGE7P C17orf107 BSCL2 H2AC11 TAS2R19 SNORD68 TMEM44-AS1 CREBZF SNHG12 NLRP9 SULT1A1 MIR3618
EARS2 CATSPER2P1 NEURL2 PLEKHG4 SNORD100 PYCR3 PAM16 AVL9 CASP10 PPP2R1B SNORD49A LINC02693 LOC100287042 ZGPAT KHSRP CTRL IER2 OSTC EIF4EBP3 FOXN3-AS1 PPP1R2 SELENOH KATNBL1P6 USP36 TAF4B
MIR548D1 AKAP19 CPEB3 RNU7-1 CASC3 MIR548AA1 CEP295 ANKRD34A NIPSNAP3B ZNF671 SLC9B2 RPLP1 MIF4GD ZDHHC11B SEPSECS-DT TCF19 TELO2 UBE2J1 EIF3G BMI1 UFSP2 WDR46 USP28 NUP153 SNORD94
UQCC3 GNG7 ZNF132 TBL3 NFIL3 CDK2AP2 LIMD1 SNORD14B TREX2 PAGR1 RBM12B-AS1 NPPA SCARNA15 UBIAD1 SLC51A CLP1 ZNF137P ZSCAN5B MGC15705 DNAJC4 ZNF101 NFX1 WDR18 ZNF785 SEC16A
LINC01311 FKBP5 NDUFA11 CIRBP LSM12 PAK1 TTC7A GOLGA6L5P POLM ACTA1 APC2 RNH1 LRRC14 RAB8A WHR1 LRTM3 ZNF506 SDHAP2 CDK10 PSMB8 SNORA33 SNX31 GUCA1B H2AC15 LOC100128653
TVP23A DIXDC1 MAGI2 USP2-AS1 SLC25A20 PAXX SNORD54 MSMO1 NPB MBLAC2 SNORA3A WDR83OS LOC90784 PMS2P2 ZBTB22 MRPL48 SNORA31 BICRAL HNRNPUL2-BSCL2 ZNF653 SRPK1 BTAF1 SMA4 NAA80 PDIA6
DPP7 SLC35E1 HCG11 SLC5A2 ZNF876P MIR1282 PILRA HEMK1 GMEB1 ZNF689 CENATAC ZNF91 ADA PLPP5 SELENOS SNORA20 MIR564 MIR616 SSR3 MYCBP2 NDUFV3 POLG FBXL12 ZCCHC3 KIAA1328
SNORA69 ZNF296 WASHC2C RPL4 MCRIP2 ACSF3 JMJD7 RCCD1 RNF5P1 SGTA SNORA2C CMSS1 INSIG1
